protein O-linked glycosylation via fucose
Gallus gallus, Gene Ontology annotations

A glycoprotein biosynthetic process starting with the covalent linkage of a fucose via an alpha-glycosidic bond to the oxygen atom of a serine or threonine side chain in a protein, which can be further elongated with the sequential addition of sugar units resulting in the formation of a protein O-linked glycan. This modification typically occurs within specific motifs, such as EGF-like or thrombospondin type-1 repeats.

Identifier: GO:0036066
Parent terms: is a protein O-linked glycosylation
Aspect: biological process
Evidence codes: IBA biological aspect of ancestor; IEA electronic annotation

Genes annotated directly (1):
- FUT6 (fucosyltransferase 6): involved in, IBA

Genes annotated directly: involved in, IEA (4):
- POFUT2 (protein O-fucosyltransferase 2)
- POFUT1 (protein O-fucosyltransferase 1)
- B3GLCT (beta 3-glucosyltransferase)
- FUT8 (fucosyltransferase 8)
